Organism: Mus musculus
Source: miEAA, miRTarBase mature

microRNAs (7):
- mmu-miR-129-5p
- mmu-miR-134-5p
- mmu-miR-1938
- mmu-miR-340-5p
- mmu-miR-34b-5p
- mmu-miR-541-5p
- mmu-miR-546

microRNA set: Pum2
